dorsal arm of pharyngeal sclerite
Drosophila melanogaster, FlyBase phenotype annotations (phenotypic class, or the anatomical structure affected)

Paired dorsal process of the pharyngeal sclerite. This structure, into which the cibarial muscle inserts, is situated in the narrow lumen of the dorsal pouch. It is connected anteriorly to the dorsal bridge (also known as latticed process) and ventrally to the vertical bridge (also known as vertical plate).

Identifier: FBbt:00007164
Synonyms: dorsal cornua; dorsal posterior process; dorsal wing
Parent terms: is a cuticular specialization; part of pharyngeal sclerite

Genes whose perturbation gives this phenotype (1):
- Su(var)3-9 (Suppressor of variegation 3-9): Su(var)3-9<ptn> PMID:11238407
